GO term: mRNA 3'-splice site recognition
Species: Gallus gallus
Database: Gene Ontology annotations
Description: Recognition of the intron 3'-splice site by components of the assembling U2- or U12-type spliceosome.
Identifier: GO:0000389
Synonyms: nuclear mRNA 3'-splice site recognition
Parent terms: is a mRNA splice site recognition
Aspect: biological process
Evidence codes: IBA biological aspect of ancestor; IEA electronic annotation

Genes annotated directly (2):
- ISY1 (ISY1 splicing factor homolog): involved in, IBA
- SLU7 (SLU7 homolog, splicing factor): involved in, IEA
